microRNA set: Polr3c
Species: Mus musculus
Database: miEAA, NPInter mature

microRNAs (2):
mmu-miR-706 mmu-miR-6240
